# CTCF HEART MM9

Organism: Mus musculus (genes given as human orthologs)
Source: ChEA3, ENCODE ChIP-seq library
Content: genes bound by the factor in one ENCODE ChIP-seq experiment

Putative targets (1691):
NBEAL1, PLPP3, MRPS26, TAFA3, GRHL1, ITPA, ICAM4, PSMD3, FHIP2B, TACO1, PCGF1, DUT, SCO2, SNAI2, RTBDN, PPRC1, SLC50A1, RNF122, EID2B, NT5C, PLA2G4E, PPM1N, RRP1, CCDC6, CACHD1,
MAP7, FDXACB1, PRMT3, AP3S1, SLC30A5, KLHL24, SLC25A37, VTA1, MYH7, KDM1A, SNORD43, RPS15, HIF1AN, RBPJL, PEAR1, SMIM12, VAMP8, RBM48, AIRE, ACOT2, RNF139, FAM220A, REPIN1, KCTD18, SLC35E4,
TEP1, SLX1B, PCDHGB5, BSPRY, RALGDS, MIF4GD, ATP8B3, JAK2, QSER1, OXNAD1, DPY19L4, NSFL1C, TGM2, THUMPD2, RBBP5, EDNRA, USP9X, HOMER3, NOP10, PCDHB17P, SHC4, CUTC, BIVM, CTBP1, R3HCC1,
RUVBL2, MIA2, B3GALNT1, ACTN2, FRG1, ERCC6L, CORO1C, EHD2, DAPK2, TOP3B, LHFPL7, NR1H3, FBXL7, FBXO22, ACYP2, EPDR1, CTSA, HASPIN, MND1, VEZT, CLPB, TOR1AIP1, SCAF8, KCNJ11, MRPS28,
POLD1, UVSSA, SLC39A8, ARHGEF28, TMEM170A, CUEDC2, COG2, SYN3, PCDHGA2, CDK17, RPS9, CBR3, SNAPC5, RTL9, TTLL6, DIP2B, MRPS18B, RFC2, VPS11, PNP, OSBPL7, GGCT, CMYA5, GAS2L1, BRK1,
DCTPP1, CCDC126, DLL4, SACK1D, CAMTA2, HGF, PRSS41, CDKL5, SLC61A1, MED18, RABGGTA, BAMBI, TRRAP, EXOSC6, NUDT17, PCID2, TNFAIP3, TTC33, SFR1, UCHL5, SETD2, PKNOX2, CCDC85A, BRWD3, DDX41,
TLR3, ADAM17, PARM1, ROR2, MOGS, TPD52L1, ATF7IP, SNORA61, FAM3A, NVL, ZFC3H1, LIG4, STK40, PARP6, GNG2, LYSMD1, BRPF3, PCDHB15, SLC7A7, SNORD42B, PTPRU, DNA2, ELMO1, CNIH1, ARHGAP39,
PPFIBP2, DNAJC11, CITED2, ABCC6, RASGEF1C, FAM156A, BRD7, PSMC3IP, MAPKAPK3, IGSF11, DVL1, TRIM2, NAE1, FBXL13, RYR2, ATP6V1D, IRS1, INTS1, PYROXD1, GALNT10, RCAN2, FGD6, PTPN7, RFC3, GATA6,
ITGA2, KRT8, SEC24B, TRPM5, IDUA, CFLAR, PKDREJ, SERPINB9, DNASE1L3, CENPI, CCDC121, NR2C1, GNG8, RND3, LAMC3, RASAL1, UQCRC2, ARL5B, CARM1, DCTN1, DNLZ, PDRG1, ATAD2B, TTC34, CUL5,
LRRC14B, PARP3, CALHM5, GOSR1, CDK5R1, GNG10, AZI2, POP5, OCRL, TMEM44, MELTF, FCHO2, ZNF638, FAM171A2, LPAR3, RPAP1, SAT1, WDFY2, STOML2, CDC42BPG, H4C14, CIZ1, TRMU, TTC21B, ZC3H12B,
INTS14, CTSC, SLC26A6, DLG3, ALDH16A1, CPE, ARHGAP26, ZMIZ1, ALCAM, HDLBP, DTWD2, ADNP, MRPS2, NCK1, GIMAP8, NDUFB10, SEPTIN2, EFCC1, PRPF18, CORO2A, RCHY1, TPRKB, PCDHB4, DCXR, PIH1D1,
ADRA1B, BARX2, MIR718, FPGS, METTL3, NOB1, ATP6V0D1, KATNBL1, TBX3, CHST7, EIF5A, GLIPR2, UBE3D, CDC25A, UTP6, CPNE4, NCKAP1, IL18R1, PPP1CA, BOLA2, PNMA1, TMOD4, DBNL, NIPAL3, SLC25A45,
ARPC3, NEAT1, ZNG1A, DHRS13, CORO2B, HOXA10, FBXO47, DECR2, ASS1, PCDHGB7, SORCS2, PCED1A, TSFM, COPG1, SLC25A38, WDR70, ZBTB34, API5, BSCL2, SCRN2, TMEM138, PPA2, MANEA, TMEM232, MAST1,
ARL5C, TMX2, OSGEPL1, YDJC, DHX33, BOLL, GRIN3A, RPL37, ASCL4, MED23, B3GLCT, MED12L, SGCZ, SH3KBP1, NSUN6, STOML1, FUZ, PRRX1, P3H2, FCHSD2, SEC22B, TMEM126A, NONO, CCNT1, DGCR6,
NEMF, IL20RA, SMPDL3B, CAMK1D, SH2B1, RORA, NDUFV2, INO80D, SNX16, SNX21, LMTK2, ITGA10, ITGB3, SPNS2, ANAPC7, TAP2, WDR38, MRPS25, EIF2S1, ZFP64, MRPL39, MTDH, BMS1, TAF11, EIF3G,
VPS16, PCDHGA7, ECHDC2, ESS2, MALAT1, HPS1, CYP27A1, RDH10, NEU1, ARL2, H2AC25, FHIP2A, DNAJC22, RRAGA, ACSS2, MGAT5B, TUBA4A, ARHGEF39, TLE3, GMFB, EXT2, IFT38, CTSO, OXCT1, CDK20,
TMEM208, NRAS, GCLM, PLXNC1, ARCN1, PALS2, FAM222A, VEGFC, SBK2, SYNGR1, HMCN1, RUSC2, BCL2L13, IDH3G, TWSG1, PCDHGB4, NHLRC1, DNAJB9, GLIPR1L1, PCBP2, MADCAM1, ACKR3, DTYMK, FRA10AC1, KANSL1,
PRKAB1, RNASEL, CEBPA, TACC1, SLC52A3, PHLPP2, SNX18, MIEN1, RUNX2, MEN1, NRIP1, NOL7, GMEB2, RENBP, PPP2R2A, LMOD2, HAUS4, ADRM1, TENT5B, PCDHB11, DPP8, SLAIN2, AFAP1L2, TUBB2A, PLD2,
GLE1, NPEPL1, CMTM6, TXNRD3, CSNK2A2, USB1, SERINC3, ARRDC1, ZCCHC13, SIK1, KCNK13, MRPL34, SLC48A1, CCDC177, PCDHGA10, GALNT14, ABCD4, MED20, PRADC1, RPL11, TIRAP, HOXD10, ASPH, CHMP1A, ELOVL1,
USP51, RBM15B, OTUD3, UAP1, TMEM147, B4GALT6, TAGLN2, SATB1, C1QL3, PCDHGB2, SUFU, PCNT, TTLL13, THUMPD1, OTOS, NAAA, SLC29A3, CCNY, LGALS3BP, PLCB1, EPN2, SLC4A8, BACE1, PFDN5, MYNN,
FGFBP3, RTN4, PCDHGA9, TAMM41, HTR2B, PPM1H, KAZN, PER2, STK4, IL6, POLR1F, DNAJC12, NECAB2, BTBD6, THAP11, TXNIP, CENPS, SESN3, ELOVL2, RPL36, CRYZ, FLNB, STAG2, SYT7, CAPN2,
PRKAG3, HM13, TOMM20L, SLC75A1, DDT, NCK2, ABLIM3, RAPGEF3, DISP2, SSR4, NRM, RALGAPB, MAP4K5, TEKT5, SOD3, TAF1C, C1RL, GIMAP4, BOD1L1, UQCRB, CCDC90B, CCDC150, TRIO, IRF9, CUX1,
GULP1, TMEM150A, THEM6, GDI1, NDUFC1, SLC37A2, POU2F1, RNF181, CBL, PGBD1, WIPF2, ATXN2L, PRKCH, MYO9B, RPL13A, TAPBP, FUCA1, FAM43A, S100A6, UCHL3, SOX11, ABCC10, H3C6, SLC22A23, TRIP4,
PHLDB2, SF3A3, POFUT1, DGKZ, RPL10A, PPME1, ALPL, HCN1, WNT1, FLII, MTMR6, RFX2, FOXA3, NDUFV1, PPP1R9A, NPPC, APP, SWAP70, SMIM8, POLR2C, APLNR, POLR2H, ASF1B, SMAP2, TRPC4AP,
TYMS, MMP17, SNX17, ATXN3, AKIRIN1, PCDHGA12, ROR1, MIR449C, GSTA4, NOP14, UBL4A, PINK1, SEMA3G, RPL36A, CLU, MYH6, RFFL, CCDC97, JUP, KIF17, ANKRD13D, TMBIM1, FAM228B, ABCB4, CERK,
TBC1D2, ENTPD7, COG4, COASY, SNHG3, NDUFA3, ATOX1, LIMK2, ARL15, RPP14, SCARB2, ACADVL, DUSP12, KCTD19, UBE2E3, MTERF1, PFN4, TPPP3, CDIPT, SF3B2, GBP7, HDDC3, RUFY2, CALCRL, NAA20,
DCAF12L1, MCM3AP, TRAPPC3, NKD2, DUSP1, SPICE1, YLPM1, BCL9L, TUBA1A, AHCYL1, HOXD9, TOMM22, RADIL, ATMIN, POLM, ADAMTSL5, AK3, LSM11, LRIG2, S1PR1, M6PR, TCHP, PHKG1, PCNX1, AAMDC,
CASP2, VTI1A, FBXO30, SLITRK6, CXXC1, RFLNB, NCKIPSD, RIN2, CENATAC, NEU3, CYB561D1, SDC2, CPSF1, FAM133B, GRB14, SLC39A13, DRC2, MLST8, ING5, FBXL9P, ACOT11, ST6GAL1, COX15, CROCC, AGFG1,
MGARP, SLC35D2, B2M, DDX18, GRK4, SRSF5, EEIG2, AMDHD1, FBXO6, MDM2, P4HA1, HDAC10, INTS4, MSL3B, ZCCHC4, TONSL, IWS1, PPFIA3, DHX16, H2BC21, SCAF11, RASGRP3, RGCC, RNF135, NUP210,
NEK3, SYNJ2, CERCAM, TFEB, PFKL, SDC1, SPEF2, PSMC6, SCAP, WBP11, PREP, ANXA7, PCDHGA1, FAF2, DPH3, ABCA1, GNPTAB, GRAMD2B, PIGW, FLYWCH2, MIR130A, ABHD14B, PPP1R8, KDM3B, CHEK2,
SPG7, FLAD1, CCDC122, SLC35B2, RPS20, PCDHB16, PABPC4, PTPRE, P3H4, CAPN8, RPL3, YIPF6, NHS, PEG10, GNL3L, HAUS8, TMEM65, TIGD2, KIFC1, CFAP100, COMMD1, TYW3, ADGRF5, HOXC10, UTY,
MAPT, PRRC2C, EXOG, NFS1, APBB2, RUFY4, SHISA2, MRM2, RRAGB, ANKRD52, TNS3, VLDLR, FAM219A, RASA3, PLPP5, RCC1, NOC3L, PCDHB13, ZC3H14, ALKBH7, NUS1, NIFK, RGS9, PDZD9, GALNT4,
BTC, HJURP, INSYN2B, ITGA4, SDK1, FASN, NR1I4, EFCAB14, MBD1, CTCF, CXCR4, ICOSLG, ZEB2, BCDIN3D, NLE1, CD55, PHRF1, DENND10, ZMYM2, FOXRED2, ANKRD6, BTG1, GPCPD1, CUEDC1, DENND6B,
UQCC2, ADAP1, EHD3, DET1, KLHL11, WHAMM, DSTYK, PIK3C2B, ALDH7A1, ZZZ3, EHD1, LSM4, TSLIG3B, PPP2CB, MYLIP, CD200, MEI4, MREG, TRAPPC6B, SCNN1G, SNAPIN, HEBP2, TMEM101, LYRM9, MIR1199,
UBXN6, BTBD17, RSPH6A, LRRK1, NDUFAF6, ERMP1, LRRC59, CAMK2D, GOT2, ARL8B, H4C3, MAP2K7, AIP, VPS37D, ROMO1, ABHD16A, PCDHGB1, CEBPB, APOO, CAVIN2, SCARA5, LONRF3, ZC3H3, GSTM2, RPL5,
TMEM14A, MAP2K1, NUDT8, SGCE, PRR13, ODAD4, AHCTF1, SRD5A3, DYNC1LI2, RAB12, IFFO1, LATS2, CFAP43, ATXN1L, PDLIM7, ENTPD6, MFSD6L, RTN4R, IGSF9, ZBTB41, ACTC1, ZBTB33, HAUS7, ZFP41, ELOB,
RTCA, OLFML2A, PIK3R5, TJP2, MFHAS1, AARS2, TCAP, MYRF, CPT2, TMEM67, IL27RA, DDX19A, SFN, TNNT1, GIN1, N4BP2L2, PCDHB12, NPY1R, TMEM220, MTHFD2L, PIGC, SH3BP5, CYB561A3, RETREG2, BUD13,
UACA, TTC5, METTL5, B4GALNT1, LNX1, NUDT1, SHCBP1, RAD51D, NICN1, MMAA, B9D1, AMACR, COIL, FGF7, RAB29, BBS10, MIR187, EIF5B, RPRM, DEF6, ST7L, UBE2I, RPS5, JMJD8, NBN,
HIPK3, CHRM3, PNISR, NEMP2, GNA14, ZBTB39, ERLIN2, SH3GLB1, INTS10, RNF8, FAN1, H2AX, EBPL, AADAT, CCNA2, TBC1D4, NOSIP, DTD1, POLR3A, HS1BP3, ADPRHL1, TERT, BECN1, ANKRD46, MET,
TLR6, AQR, ATXN7L1, USP27X, SCNM1, CGREF1, FYTTD1, RNU11, DEF8, ADSL, SNORA44, MED11, MAPK14, DIRAS2, IFT80, PTPRR, GIMAP6, SULF2, TAF15, MYO1B, LRWD1, SLC13A5, FBXL22, GMFG, GTPBP4,
CNPPD1, ABCA3, KIFAP3, ERAL1, NKIRAS2, S100A13, MLH3, RMRP, TAFA2, MIR484, HSCB, TMED2, RNF216, VTI1B, SNORA17A, RNF144A, TGFB1, ANK1, FBXO7, VAMP4, UGGT2, SORL1, MAP3K5, C1QL4, RHOC,
ATG16L2, DISP3, IFIH1, LRRC8A, KPTN, CNTNAP1, ABL1, RPS17, UBR2, NPTN, ALPK1, LMO1, LRRTM3, UBE2F, RPGR, AMZ2, DUSP7, IQSEC1, RRP9, TICAM1, PXN, PRSS48, NRXN2, MEGF10, COL6A2,
FITM2, BOLA3, LRRC36, SMYD3, ANKRD44, IFT122, TRAF6, PPIP5K2, CNEP1R1, ADAMTS17, PARD3, VWA3A, ASNSD1, FBXO34, PCDHGA5, MRPL17, TSTD3P, LAS1L, GBE1, DNM3, MYH11, NCEH1, ESCO1, COPZ1, RELT,
CDS2, INPP5E, PCDHGC3, GTSF1L, ZFP2, NSG2, AP4E1, FSD1L, SNX19, CEMIP2, TCERG1, TNFRSF21, CCBE1, PALM, CYP1A1, TTLL4, ISG20L2, GAA, SFXN3, IGSF5, KCNA7, ITGA9, MOB3B, SAMD4A, ADM,
RDH11, SIK3, UTP25, GOLGB1, CXCL1, TINF2, TSPAN6, FADS1, DPYSL3, PLCB3, GSTM1, ITGA1, GDPD2, CEP120, WDR5, DAGLA, PCDHB2, H4C6, PSMC4, KIF1B, NDUFAB1, IRF4, LETMD1, TTYH1, NME1,
DAPK1, CLDN1, MAN2B1, GEMIN8, GYS1, TNR, MAP3K15, PCDHGB6, PARL, UNC5B, LIMS2, DUSP28, RNF150, PDS5B, TMEM38B, CPNE2, SARS2, ARRB2, TFDP2, PRDX1, ANKRD42, HNRNPDL, ARMCX1, TMEM109, UIMC1,
CAPZA1, TGFBR3, ACCS, TAB1, MAPK3, TFCP2L1, TNFRSF11A, ABCA2, MRPS14, UQCRC1, CTSH, NRARP, MRPS33, ALKBH2, BICDL2, CRYAB, EAPP, DDB1, PCDHA9, XYLB, GPR160, TUFM, IKBKG, PGGHG, SECISBP2,
EZH1, MATR3, NDUFB7, LAMA1, FAM3C, CREG2, PRKAG1, MTMR1, MTHFD1L, ITGA8, EOGT, TRAM1, CTC1, SYNM, ZCWPW1, AP5S1, TMEM134, LRP2BP, TTPAL, ECT2L, GET1, FMNL3, DHFR, CCDC83, YTHDF2,
AURKAIP1, SNX7, CDK6, CDKN2B, OMA1, SACS, ARMC5, RIPOR1, TCAF2, TRAPPC5, VGLL4, ANP32B, HOXA5, NFKB2, VAMP5, CMTM3, LRRC8C, IGFBP7, METTL24, LACC1, MC5R, VPS36, ABR, FBLN7, PCSK7,
KXD1, TAL2, ARVCF, NOL9, KL, TPCN2, MYO1D, CACYBP, JRK, SIK2, AVL9, EPS8, IPO9, CLIC5, ENC1, BAK1, F3, EDARADD, CENPB, LMCD1, SLC37A1, IQGAP2, RAI1, PCP4, RPS6KA5,
RAE1, PAFAH1B1, GFM1, KCNH1, RPL23A, MYO1H, CELF5, GRK5, EPHB1, USP18, ARHGEF3, SPR, AAAS, ERFE, ESR1, NOL11, PSMD11, DOP1A, PKIG, MME, CBX2, ATL1, MBD4, BACE2, MTNR1A,
SH3GLB2, MTHFD2, HTR3B, FNTA, SEMA3D, HOXB5, XRCC5, RHOT1, MYL6, METTL25, SLC9A1, GHR, BCL7C, USP47, DECR1, TRIM14, SLC35F1, CMTM8, ABTB1, REXO1, SYBU, PRSS57, CDH6, PDE5A, EEF1AKMT2,
SEMA3F, KYAT3, THRA, NARF, PIK3IP1, PCDHGA11, PDS5A, MCPH1, CHRNA7, RHOU, SNHG7, CDC123, PCDHGA3, GNAS, FRMD6, USP39, TLR2, MSL3, MUS81, RAVER2, SH3PXD2A, CLN5, RARS1, OGFR, GSTP1,
KDELR1, C1S, ZNHIT3, IRAK1, ETV1, RRS1, ANTXR1, SLC25A22, PTPRM, CRBN, PEG13, FAM199X, MRPL23, SNX33, CCDC142, DHX15, ATP7A, GIGYF1, ANKRD39, MIPEP, VKORC1, TTC7B, LIMD1, TREX1, LSG1,
EP400, NSMCE4A, DRC4, RIN1, CFL2, FAM171A1, TIMP2, GPX8, TOMM5, NQO2, RWDD3, CYB561, PTPN9, MFSD8, FAM161A, GDPD1, UFC1, TGFA, MRPL33, ZDHHC18, ERC2, PIR, COL27A1, UBQLN4, MSH3,
NAPRT, EXTL3, RNF215, UST, PCDHB14, EEF1E1, XPO1, KAT2B, RINT1, NRG2, RBM45, ENDOV, EIF2B4, RPL27, COX14, ZC3H15, WDR18, B3GALT6, UTP3, MSRB2, ATG16L1, IFT56, ABI1, KCTD6, RPS26,
GJC1, B3GNT3, DNPEP, SCT, ATP6V1G2, SNORD110, MCHR1, EPHA1, FXR2, RAB11B, CYB5R3, PIPOX, RBMS2, BYSL, ZFP90, PCDHB3, SF3B3, ELOVL7, PLPP6, RDH14, TMEM106C, UQCC5, INPPL1, MAN2A2, SPART,
CHD9, ZC3H7A, WWOX, DENR, PTPN2, TMEM45B, PCDHB5, PPM1F, SNX11, NPFF, SPG11, TMED4, RO60, FNBP1, KCTD11, MRAP, ALOX12, PSMD8, CEP85, PTPRVP, ERRFI1, EXOSC8, CCDC15, RAB4B, LY6G5B,
TMEM191C, NLRX1, COX11, APPL2, TSLIG3A, CC2D2A, GPR156, SFRP4, MDP1, SCN3A, PSTK, KIF23, PXYLP1, XTBD1, SAP25, HBEGF, SCAI, CIDEB, RSF1, FNDC3B, FANCA, FNTB, EDAR, SAAL1, MRGPRF,
DAAM1, GATB, MRPL38, SUDS3, C2CD3, IFIT3, FABP4, ABCC5, RPS4Y2, S100A1, PAK1, MACROH2A2, DDX46, LRRC75A, SCPEP1, STAT1, MMP14, ADPGK, MAT2A, CCT7, IFT46, MRPL11, RPS14, PLEKHG1, ELF4,
PPL, PSMD1, PAFAH1B3, RNF214, TCAM1P, OSBPL3, FOXD2, LIX1, DUSP23, UBE2QL1, CXCL3, PPP1R14A, ADCK5, RMND5A, CCDC124, COL23A1, OVCA2, RNF141, ECD, HOXC5, NOMO1, NGDN, TSLIG3C, YBEY, TMEM201,
PAIP2, CUL4A, TRIM69, NDRG3, YAE1, MEAF6, GSTO2, CIB2, SDAD1, BPTF, SSBP1, TXLNB, PPT2, GRPR, NUDT5, MTUS2, EEF2K, ALG5, FARP1, PLAGL2, NME6, AGO1, PSMD6, PEX7, ILF2,
SNRPE, BCL2L11, LPAR6, PRNP, SLC47A2, SGSM1, ERICH2, C1QBP, TSPAN1, CHD1L, GTF2H2, EIF3F, FLRT3, FBXO42, GCC1, PLXNA1, PHLDB1, GDA, ACOT9, NUB1, FAM20A, PPP1R9B, CAB39, GLI2, VEPH1,
LMBRD1, LAP3, MVD, TMEM200A, ADAM32, SKIC8, PMPCB, SMIM13, STXBP4, ANXA5, PDGFD, RPL32, SNAI1, DPH7, SGPL1, GEMIN4, CRLS1, LRRC3B, NECAP1, PDGFRL, FRS3, TCTN3, ASF1A, POLR2J, LIMK1,
CNTNAP3, SLITRK5, SH3RF1, SLC44A3, CNNM3, EPHB3, DNM1, NDUFS2, VPS4A, UPK2, PIGQ, SLC36A1, NDUFAF4, TPH2, SMARCD1, AP1AR, DUSP13B, PRDM1, ASB6, RAD54L, PGAM5, MC1R, YTHDC2, CCDC117, WDR41,
SNHG11, TMEM82, RGS6, BTF3, NXPH3, DHX34, SPAG1, G0S2, MRAP2, NECAP2, POLR3E, SRP9, ARL4A, ALG14, VWA8, TMEM71, CELF1, NDUFAF3, PPIF, GOT1L1, GJA4, PAXBP1, MRPS16, MAD2L2, SLC46A3,
RAB3IP, HS3ST1, AMIGO3, RPS3A, TPR, DCAF10, MYO5B, RNF14, SMIM1, ERCC4, ZDHHC1, DNMBP, SPOCK1, LAPTM4B, RGS20, PKM, DDX20, SYS1, MARVELD3, ECHDC1, TRIM35, RAB32, EP300, ADORA2A, MYOF,
CDC73, RPL26, KRTCAP2, RNPEPL1, MAPK1IP1L, MIR762, TBC1D25, H2AC20, SLC9A4, IGBP1, NDUFA6, NAA16, PEX11B, WNT5B, USP2, WDR81
